Compounds and their targets, Probes & Drugs
Organism: Homo sapiens

CRT0273750: ENPP2 (inhibitor; biochemical pActivity 9.0; cellular pActivity 7.6)
example 1.11 [WO2014139978]: ENPP2 (inhibitor; biochemical pActivity 9.0; cellular pActivity 9.0)
PD193469: ENPP2 (inhibitor; covalent; biochemical pActivity 6.0)
PD193770: ENPP2 (inhibitor; covalent; biochemical pActivity 7.53; cellular pActivity 7.53)
Enpp-1-IN-20: ENPP3 (biochemical pActivity 10.05); ENPP1 (biochemical pActivity 10.0; cellular pActivity 9.06)
Enpp-1-IN-1: ENPP3 (biochemical pActivity 5.89); ENPP1 (biochemical pActivity 7.96; cellular pActivity 7.12)
PD061221: ENR (biochemical pActivity 6.65)
PD061377: ENR (biochemical pActivity 7.24)
PSB-16131: ENTPD2 (cellular pActivity 5.52); ENTPD1 (cellular pActivity 4.7)
PSB-6426: ENTPD2 (inhibitor; biochemical pActivity 5.09; cellular pActivity 4.73)
PD227278: ENV (biochemical pActivity 4.38); SKA (biochemical pActivity 5.67)
PD227508: ENV (biochemical pActivity 4.82); CTDSP1 (biochemical pActivity 5.31); POLB (biochemical pActivity 4.65)
PD242729: ENV (biochemical pActivity 6.12; cellular pActivity 4.13)
zidovudine: ENV (biochemical pActivity 8.52)
EX-A202: ENV (biochemical pActivity 8.6)
GSK2838232: ENV (biochemical pActivity 9.15)
BNM-III-170: ENV (cellular pActivity 4.02)
FOSTEMSAVIR: ENV (inhibitor; drug target)
TTK21: EP300 (activator); CREBBP (activator)
CBPD-409: EP300 (binding agent); CREBBP (binding agent)
CBP/p300-IN-20: EP300 (biochemical pActivity 10.1); CREBBP (cellular pActivity 8.5)
T0504-9122: EP300 (biochemical pActivity 5.09); KAT2B (biochemical pActivity 5.22); KAT2A (biochemical pActivity 5.15)
Isogarcinol: EP300 (biochemical pActivity 5.41); HDAC11 (biochemical pActivity 4.39)
PD121043: EP300 (biochemical pActivity 5.43); KAT2B (biochemical pActivity 5.38); KAT8 (biochemical pActivity 4.64)
CBP/p300-IN-19 (hydrochloride): EP300 (biochemical pActivity 5.49); NS3 (biochemical pActivity 6.0); CREBBP (biochemical pActivity 5.66)
EML 425: EP300 (biochemical pActivity 5.54); CREBBP (biochemical pActivity 5.96)
PD218994: EP300 (biochemical pActivity 5.58)
L002: EP300 (biochemical pActivity 5.7); KAT2B (biochemical pActivity 4.46); KAT2A (biochemical pActivity 4.47)
C646: EP300 (biochemical pActivity 5.8)
PD148107: EP300 (biochemical pActivity 6.0); GCN5 (biochemical pActivity 6.19); RTT109 (biochemical pActivity 6.28)
DCH36_06: EP300 (biochemical pActivity 6.16)
Oligooxopiperazine derivative 1: EP300 (biochemical pActivity 6.28); CREBBP (biochemical pActivity 6.28); HIF1A (biochemical pActivity 7.29)
C646: EP300 (biochemical pActivity 6.4)
KCN1: EP300 (biochemical pActivity 6.46); HIF1A (biochemical pActivity 6.23); EPAS1 (cellular pActivity 6.02)
(R,R)-CPI-1612: EP300 (biochemical pActivity 6.48)
PD174437: EP300 (biochemical pActivity 6.55); HIF1A (biochemical pActivity 6.55); EPAS1 (cellular pActivity 6.55)
PD080418: EP300 (biochemical pActivity 6.58); GCN5 (biochemical pActivity 5.96); RTT109 (biochemical pActivity 6.58)
CBP/p300-IN-3: EP300 (biochemical pActivity 6.8)
DS9300: EP300 (biochemical pActivity 7.55; cellular pActivity 7.27); CREBBP (biochemical pActivity 9.0)
(S,S)-CPI-1612: EP300 (biochemical pActivity 8.08)
